protein binding (part 17 of 61)
Homo sapiens, Gene Ontology annotations

Binding to a protein.

Identifier: GO:0005515
Synonyms: protein amino acid binding
Parent terms: is a binding
Child terms with annotated genes: SNARE binding (98); opsonin binding (21); complement binding (25); farnesylated protein binding (1); G-protein alpha-subunit binding (31); fibronectin binding (29); p53 binding (71); opsin binding (5); dystroglycan binding (12); signaling receptor binding (1356); calmodulin binding (123); lamin binding (17); profilin binding (12); beta-catenin binding (105); cytoskeletal protein binding (962); transcription factor binding (592); Wnt-protein binding (31); growth factor binding (128); enzyme binding (2112); protein domain specific binding (603); cytokine binding (142); clathrin binding (47); cyclin binding (32); hemoglobin binding (9); GTP-dependent protein binding (24); beta-2-microglobulin binding (11); kininogen binding (2); heat shock protein binding (133); translation initiation factor binding (33); G-protein beta-subunit binding (24); G-protein gamma-subunit binding (2); haptoglobin binding (2); ubiquitin-like protein binding (112); copper-dependent protein binding (2); GTPase activating protein binding (12); apolipoprotein binding (18); very-low-density lipoprotein particle binding (5); inhibin binding (4); nodal binding (6); co-receptor binding (13); histone binding (172); identical protein binding (2226); X11-like protein binding (1); ATP-dependent protein binding (7); SMC family protein binding (1); laminin binding (25); proteoglycan binding (40); angiostatin binding (4); phosphatidylinositol 3-kinase binding (27); insulin binding (5); insulin receptor substrate binding (13); transmembrane transporter binding (148); S100 protein binding (14); alpha-catenin binding (11); gamma-catenin binding (12); dynein light chain binding (9); dynein heavy chain binding (14); dynein intermediate chain binding (37); TRAIL binding (5); SMAD binding (79)
Aspect: molecular function
Further genes annotated only to more specific terms: 1014
Evidence codes: IDA direct assay; IMP mutant phenotype; IPI physical interaction; ISS sequence or structural similarity; TAS traceable author statement

Genes annotated directly, continued:
- FNDC8: enables, IPI with ZNF76 PMID:32296183; IPI with SMCO1 PMID:32296183; IPI with MAD2L1BP PMID:32296183; IPI with PIK3R3 PMID:32296183; 2 more
- MAPKBP1 (mitogen-activated protein kinase binding protein 1): enables, IPI with NOD2 PMID:22700971; IPI with SPRY2 PMID:25416956; IPI with GLRX3 PMID:25416956; IPI with RGS20 PMID:25416956; 65 more
- AKNAD1: enables, IPI with MESD PMID:32296183
- HOXC5: enables, IPI with PBX1 PMID:32296183; IPI with PBX2 PMID:32296183; IPI with CTBP2 PMID:32296183; IPI with POLR2G PMID:32296183; 7 more
- KDM6A: enables, IPI with WDR5 PMID:17178841; IPI with WDR5 PMID:24981860; IPI with WDR5 PMID:27705803; IPI with GSC2 PMID:32296183; 3 more
- SLCO4A1: enables, IPI with GPR25 PMID:32296183
- PRAG1: enables, IPI with SFN PMID:15778465; IPI with PEAK1 PMID:29079850; IPI with SFN PMID:36931259; IPI with YWHAE PMID:36931259
- RRAS2: enables, IPI with ARAF PMID:12620389; IPI with RIN1 PMID:19060904; IPI with RIN1 PMID:28514442; IPI with RIN1 PMID:31515488; 5 more
- IFT140 (intraflagellar transport 140): enables, IPI with WDR19 PMID:27173435; IPI with WDR19 PMID:27932497; IPI with WDR19 PMID:29220510; IPI with WDR19, IFT122 PMID:29220510
- UBE2Q1 (ubiquitin conjugating enzyme E2 Q1): enables, IPI with STUB1 PMID:16275660; IPI with FHL3 PMID:25416956; IPI with GNB2 PMID:32814053; IPI with UniProtKB:Q5ZSJ1 PMID:34944446
- BHLHA15: enables, IPI with MYOG PMID:32296183
- PLCB3: enables, IPI with UniProtKB:P21279 PMID:21822282; IPI with UniProtKB:P21279 PMID:23377541; IPI with OSBPL2 PMID:38701954
- ARHGEF6: enables, IPI with PPM1E PMID:11864573; IPI with PAK2 PMID:16374509; IPI with SH2D1A PMID:16983070; IPI with NAA10 PMID:21295525; 21 more
- S100G: enables, IPI with NSMF PMID:32296183
- EMC6 (ER membrane protein complex subunit 6): enables, IPI with MMGT1 PMID:22119785; IPI with RAB5A PMID:23182941; IPI with BECN1 PMID:23182941; IPI with AQP9 PMID:32296183; 18 more
- FRAS1: enables, IPI with QPCT PMID:33961781; IPI with QPCT PMID:40205054
- LGALS9B (galectin 9B): enables, IPI with WWP2 PMID:25416956; IPI with DAB1 PMID:25416956; IPI with PRTFDC1 PMID:25416956; IPI with WWP2 PMID:29892012; 6 more
- KRT4: enables, IPI with UniProtKB:Q8E473 PMID:17709412; IPI with UniProtKB:P14079 PMID:22458338; IPI with KRT13 PMID:25416956; IPI with KRT38 PMID:25416956; 32 more
- GCG: enables, IPI with IDE PMID:17051221; IPI with GIPR PMID:17715056; IPI with DPP4 PMID:21314817; IPI with FAP PMID:21314817; 1 more
- FKTN: enables, IPI with POMGNT1 PMID:17034757; IPI with POMGNT1 (occurs in endoplasmic reticulum; occurs in Golgi apparatus) PMID:17034757; IPI with FKRP, RXYLT1 PMID:27601598; IPI with RXYLT1 PMID:28514442; 3 more
- NUS1 (NUS1 dehydrodolichyl diphosphate synthase subunit): enables, IPI with UniProtKB:Q9H7T3 PMID:21572394; IPI with DHDDS PMID:32817466; IPI with DHDDS PMID:33961781
- NDOR1: enables, IPI with DCPS PMID:16140270; IPI with TCF4 PMID:25416956; IPI with MTUS2 PMID:25416956; IPI with EFHC2 PMID:25416956; 34 more
- CD226: enables, IPI with PVR PMID:21982860; IPI with NECTIN2 PMID:21982860; IPI with TIGIT PMID:25465800; IPI with NECTIN2 PMID:26755705; 19 more
- PRKAA2: enables, IPI with RPTOR PMID:18439900; IPI with STK11 PMID:19274086; IPI with UniProtKB:Q9WTK7 PMID:19274086; IPI with PRKAB2 PMID:20562859; 132 more
- CXorf58: enables, IPI with GDE1 PMID:28514442; IPI with GDE1 PMID:33961781
- SMG1 (SMG1 nonsense mediated mRNA decay associated PI3K related kinase): enables, IPI with UPF1 PMID:11544179; IPI with UPF2 PMID:11544179; IPI with PABPC1 PMID:16452507; IPI with UPF2 (occurs in cytoplasm) PMID:16452507; 13 more
- HTR2B: enables, IPI with HTR2A PMID:28258217; IPI with HTR2C PMID:28258217; IPI with RAMP1 (occurs in plasma membrane) PMID:39083597; IPI with RAMP2 (occurs in plasma membrane) PMID:39083597; 1 more
- PSMB10: enables, IPI with PSMB3 PMID:14733938; IPI with CCNDBP1 PMID:21516116; IPI with CRX PMID:25416956; IPI with CCNDBP1 PMID:25416956; 9 more
- COLQ: enables, IPI with HSPG2 PMID:14702351; IPI with ACHE PMID:15526038; IPI with SGTB PMID:32296183
- TPSB2: enables, IPI with SERPINB6 (occurs in mast cell) PMID:14670919
- HMGN2: enables, IPI with TERF2 PMID:21044950; IPI with PARP2 PMID:21812934; IPI with PARP2 PMID:33961781
- PRKAR1B: enables, IPI with PRKACA PMID:23455922; IPI with PRKACA PMID:24605759; IPI with AKAP19 PMID:27028580; IPI with PRKAR1A PMID:28514442; 73 more
- RNF185 (ring finger protein 185): enables, IPI with UBE2D1 PMID:19549727; IPI with UBE2D2 PMID:19549727; IPI with UBE2E3 PMID:19549727; IPI with UBE2E2 PMID:19549727; 31 more
- RPP14: enables, IPI with RPP40 PMID:15096576; IPI with POP4 PMID:15096576; IPI with RPP30 PMID:15096576; IPI with POP5 PMID:15096576; 19 more
- LELP1: enables, IPI with CLIC3 PMID:32296183; IPI with ALPP PMID:32296183; IPI with KRTAP5-9 PMID:32296183; IPI with KRTAP10-5 PMID:32296183; 10 more
- FCN3: enables, IPI with MASP2 PMID:11907111; IPI with MASP1 PMID:11907111; IPI with MASP1 PMID:19939495; IPI with MASP1 PMID:21035894; 8 more
- PLAAT2: enables, IPI with HPCAL1 PMID:32296183; IPI with NCALD PMID:32296183; IPI with ASPH PMID:32296183; IPI with UBAC1 PMID:32296183; 2 more
- PIK3CB (phosphatidylinositol-4,5-bisphosphate 3-kinase catalytic subunit beta): enables, IPI with PIK3R2 PMID:19380743; IPI with PIK3R1 PMID:20713702; IPI with PIK3R2 PMID:22402981; IPI with PIK3R3 PMID:22402981; 19 more
- MYO1B: enables, IPI with SUOX PMID:32296183; IPI with POGZ PMID:32296183
- TCEAL5 (transcription elongation factor A like 5): enables, IPI with NR4A2 PMID:20195357
- SRGN: enables, IPI with GZMB PMID:11911826; IPI with GZMB (occurs in cytolytic granule) PMID:11911826; IPI with SGTA PMID:16189514; IPI with MBL2 PMID:21268013; 8 more
- FGFR4: enables, IPI with KLB PMID:17627937; IPI with MMP14 PMID:20798051; IPI with RET PMID:35384245; IPI with FGFR1 PMID:35384245; 2 more
- C4orf33: enables, IPI with VAC14 PMID:25416956; IPI with TRIP13 PMID:25416956; IPI with VAC14 PMID:29892012; IPI with VAC14 PMID:31515488; 6 more
- PAGE4: enables, IPI with JUN PMID:24263171; IPI with JUN PMID:24559171; IPI with JUN PMID:26242913
- LYRM4: enables, IPI with NFS1 PMID:18650437; IPI with NFS1 (occurs in mitochondrion) PMID:26342079; IPI with NFS1 (occurs in mitochondrion) PMID:27499296; IPI with ISCU, NFS1 PMID:29097656; 3 more
- ACOT7: enables, IPI with ACOT7 PMID:10578051; IPI with MAGEA6 PMID:25416956; IPI with CAMK2B PMID:25416956; IPI with THAP1 PMID:25416956; 21 more
- SLC30A6: enables, IPI with SLC30A5 PMID:15994300; IPI with SLC30A5 PMID:19759014; IPI with SLC30A5 PMID:25657003; IPI with DOK6 PMID:32296183; 2 more
- NRBF2: enables, IPI with PIK3C3 PMID:20562859; IPI with PIK3C3 PMID:24785657; IPI with PIK3R4 PMID:24785657; IPI with PIK3C3 PMID:24849286; 12 more
- APOL2: enables, IPI with GET1 PMID:32296183; IPI with EBAG9 PMID:32296183; IPI with MGST3 PMID:32296183; IPI with GJB5 PMID:32296183; 27 more
- CHLSN (cholesin): enables, IPI with THAP1 PMID:25416956; IPI with THAP1 PMID:32296183; IPI with WFS1 PMID:32814053; IPI with GRN PMID:32814053; 1 more
- UCP3: enables, IPI with UniProtKB:P03495 PMID:24008843
- SYPL2: enables, IPI with GET3 PMID:32296183; IPI with SLC41A1 PMID:32296183; IPI with YIPF2 PMID:32296183; IPI with ATP13A1 PMID:32296183; 2 more
- CNFN: enables, IPI with VGLL3 PMID:32296183; IPI with HR PMID:32296183; IPI with HOXB5 PMID:32296183; IPI with HOXA1 PMID:32296183; 12 more
- Q8N1Y9: enables, IPI with OPTN PMID:32814053
- CHTOP: enables, IPI with DDX39B (occurs in nucleus) PMID:14667819; IPI with PRMT1 PMID:19858291; IPI with DDX39B (occurs in nucleus) PMID:23299939; IPI with ALYREF PMID:23299939; 29 more
- FAM219B: enables, IPI with HOXA1 PMID:32296183; IPI with UniProtKB:Q6FHY5 PMID:32296183; IPI with AP1M1 PMID:32296183; IPI with PICK1 PMID:32296183
- EXOSC4: enables, IPI with EXOSC2 (occurs in exosome (RNase complex)) PMID:11719186; IPI with EXOSC2 (occurs in exosome (RNase complex)) PMID:12419256; IPI with EXOSC7 (occurs in exosome (RNase complex)) PMID:12419256; IPI with EXOSC9 (occurs in nucleus) PMID:12788944; 45 more
- CARF: enables, IPI with CEP55 PMID:32814053; IPI with ZBTB38 PMID:32814053; IPI with TRAF4 PMID:32814053; IPI with DDX21 PMID:32814053; 1 more
- ABHD6 (abhydrolase domain containing 6, acylglycerol lipase): enables, IPI with RTP2 PMID:32296183; IPI with SCAMP4 PMID:32296183; IPI with TVP23B PMID:32296183; IPI with FIS1 PMID:32296183
- DNM3: enables, IPI with FNBP1 PMID:15252009
- OR7D2: enables, IPI with PELI2 PMID:32296183
- SIGLEC14: enables, IPI with IFNGR1 PMID:32822567; IPI with CD33 PMID:32822567
- FLNC: enables, IPI with MYOT PMID:11038172; IPI with ITGB1 PMID:16076904; IPI with MYOZ1 PMID:16076904; IPI with MYOT PMID:16076904; 8 more
- STK3: enables, IPI with RASSF1 PMID:14729613; IPI with SAV1 PMID:16930133; IPI with RASSF1 PMID:18347058; IPI with STK38 PMID:18362890; 89 more
- TAX1BP1: enables, IPI with TRAF6 PMID:10920205; IPI with STARD13 PMID:14697242; IPI with RNF11 PMID:15231748; IPI with TNFAIP3 PMID:15474016; 93 more
- CSNK2A2: enables, IPI with CSNK2B PMID:10094392; IPI with APC PMID:11972058; IPI with CSNK2B PMID:14667819; IPI with KIF5C (occurs in cytoplasm) PMID:19011756; 31 more
- TTC38: enables, IPI with SEMA3C PMID:33961781
- TMEM236: enables, IPI with OPRM1 PMID:32296183; IPI with AQP2 PMID:32296183; IPI with FAM209A PMID:32296183; IPI with TMEM179B PMID:32296183; 1 more
- CPNE1: enables, IPI with UniProtKB:P26043 PMID:12522145; IPI with UniProtKB:P60710 PMID:12522145; IPI with UniProtKB:Q60676 PMID:12522145; IPI with UniProtKB:Q6ZPJ3 PMID:12522145; 3 more
- DNAJC5: enables, IPI with ZDHHC17 (occurs in perinuclear region of cytoplasm) PMID:29997244; IPI with ZDHHC17 (occurs in perinuclear region of cytoplasm) PMID:33961781
- EIF2AK3: enables, IPI with HSPA5 PMID:11907036; IPI with HSP90B1 PMID:11907036; IPI with TBL2 PMID:25393282; IPI with TMEM33 PMID:26268696; 1 more
- MEGF6: enables, IPI with CACNA1A PMID:21078624; IPI with ATXN7 PMID:21078624
- KRTAP21-2: enables, IPI with FAM221A PMID:32296183; IPI with FOXD2 PMID:32296183; IPI with VENTX PMID:32296183; IPI with SNRPC PMID:32296183; 24 more
- MNDA: enables, IPI with NSD3 PMID:23455924; IPI with TOR1A PMID:32814053; IPI with PEX1 PMID:32814053; IPI with A2M PMID:32814053; 11 more
- SLK: enables, IPI with UniProtKB:P61969 PMID:25882817; IPI with UniProtKB:F6ZDS4 PMID:26094769
- MTFR1L: enables, IPI with MAGEA12 PMID:25416956; IPI with ARMC1 PMID:25416956; IPI with MAGEA12 PMID:26871637; IPI with ARMC1 PMID:26871637; 6 more
- EXTL2: enables, IPI with GFAP PMID:32814053; IPI with SPRED1 PMID:32814053; IPI with JPH3 PMID:32814053
- FAM111B: enables, IPI with SET PMID:25416956; IPI with SET PMID:32296183; IPI with WFS1 PMID:32814053; IPI with GRN PMID:32814053; 3 more
- CSTF2T (cleavage stimulation factor subunit 2 tau variant): enables, IPI with UBQLN1 PMID:16189514; IPI with HGS PMID:25416956; IPI with UBQLN1 PMID:25416956; IPI with FAM168B PMID:32296183; 16 more
- LMBRD1: enables, IPI with ABCD4 PMID:25535791; IPI with MMACHC PMID:25535791; IPI with ABCD4 (occurs in lysosomal membrane; occurs in lysosome) PMID:27456980; IPI with ABCD4 (occurs in lysosomal membrane; occurs in lysosome) PMID:28572511; 2 more
- FAM13C: enables, IPI with KIF2A PMID:25416956; IPI with CCDC172 PMID:25416956; IPI with MEOX2 PMID:25416956; IPI with MTUS2 PMID:25416956; 12 more
- PSMA2: enables, IPI with PSMA7 (occurs in cytosolic proteasome complex) PMID:12376572; IPI with PSMA1 (occurs in cytosolic proteasome complex) PMID:12376572; IPI with PSMA3 (occurs in cytosolic proteasome complex) PMID:12376572; IPI with PSMA4 (occurs in cytosolic proteasome complex) PMID:12376572; 35 more
- MSX1: enables, IPI with RBPMS PMID:32296183
- HSP90B1 (heat shock protein 90 beta family member 1): enables, IPI with EIF2AK3 PMID:11907036; IPI with UniProtKB:P03157 PMID:11958450; IPI with SERPINA1 PMID:15845869; IPI with OS9 PMID:18264092; 10 more
- PTAFR: enables, IPI with PTK2 PMID:20576130; IPI with RAMP3 (occurs in plasma membrane) PMID:39083597
- MTRFR: enables, IPI with MYLK2 PMID:28514442; IPI with MTRES1 PMID:31396629; IPI with MTRES1 PMID:33243891; IPI with MYLK2 PMID:33961781
- ASIC4: enables, IPI with OTX2 PMID:32296183; IPI with UniProtKB:A0A6Q8PF08 PMID:32814053; IPI with DNALI1 PMID:32814053; IPI with TOR1A PMID:32814053; 29 more
- SMCHD1: enables, IPI with LRIF1 PMID:23542155; IPI with LRIF1 PMID:26496610; IPI with MPDZ PMID:33961781; IPI with GRID2IP PMID:36115835; 19 more
- MPPED1: enables, IPI with PHAF1 PMID:32296183; IPI with ZRANB1 PMID:32296183
- TBC1D10C: enables, IPI with KRTAP5-9 PMID:25416956; IPI with HOXA1 PMID:25416956; IPI with KLHL12 PMID:25416956; IPI with NOTCH2NLA PMID:25416956; 2 more
- PYCR1: enables, IPI with PARK7 PMID:23743200; IPI with PARK7 (occurs in mitochondrion) PMID:23743200; IPI with LTO1 PMID:24930674; IPI with TNPO2 PMID:32296183
- SPATA25: enables, IPI with TLE5 PMID:32296183
- ZNF625: enables, IPI with KRTAP10-4 PMID:25416956; IPI with KRTAP10-7 PMID:25416956; IPI with KRTAP10-9 PMID:25416956; IPI with KRT40 PMID:25416956; 4 more
- SYNGR2 (synaptogyrin 2): enables, IPI with SCARA3 PMID:25416956
- DCTD: enables, IPI with SDCBP PMID:25416956; IPI with FGF12 PMID:25416956; IPI with MALSU1 PMID:25416956; IPI with TXN2 PMID:25416956; 9 more
- ABHD10: enables, IPI with HSPBAP1 PMID:33961781
- CDR1: enables, IPI with ZMYND10 PMID:25416956; IPI with ZMYND10 PMID:32296183; IPI with PTPN9 PMID:32296183; IPI with ARFIP2 PMID:32296183; 2 more
- CLDN23: enables, IPI with SUSD3 PMID:32296183
- HSD17B12: enables, IPI with ELOVL7 PMID:20937905; IPI with ELOVL1 PMID:20937905; IPI with UniProtKB:Q9WMX2-PRO_0000037541 PMID:24169621; IPI with UBQLN1 PMID:25416956; 7 more
- CDH26: enables, IPI with CTNND1, CTNNA1, CTNNB1 PMID:28051089
- EPC1: enables, IPI with KRT15 PMID:25416956; IPI with RINT1 PMID:25416956; IPI with MBTD1 (occurs in nucleus) PMID:27153538; IPI with BRD8 (occurs in nucleus) PMID:27153538; 3 more
- GPR42 (G protein-coupled receptor 42): enables, IPI with SERTM1 PMID:32296183; IPI with UniProtKB:A5PKU2 PMID:32296183; IPI with CATSPERH PMID:32296183; IPI with SCD PMID:32296183; 97 more
- ELAPOR2: enables, IPI with ARMH4 PMID:33961781
- LARP4 (La ribonucleoprotein 4): enables, IPI with PABPC1 PMID:21098120; IPI with RACK1 PMID:21098120; IPI with BHLHE40 PMID:25416956; IPI with CRX PMID:25416956; 5 more
- KPNA7: enables, IPI with KPNB1 PMID:20701745; IPI with RSL1D1 PMID:36647821
- GTF2IRD2: enables, IPI with TRIM54 PMID:25416956
- S100A8 (S100 calcium binding protein A8): enables, IPI with S100A9 PMID:20936779; IPI with CYBB, S100A9 PMID:22808130; IPI with S100A9, CYBA PMID:22808130; IPI with GAPDH PMID:25417112; 3 more
- PLTP (phospholipid transfer protein): enables, IPI with OPTN PMID:32814053
- DIS3L: enables, IPI with EXOSC3 PMID:20531386; IPI with HBS1L PMID:20531386; IPI with EXOSC2 PMID:20531389; IPI with EXOSC3 PMID:20531389; 7 more
- CSNK2B: enables, IPI with CSNK2A2 PMID:10094392; IPI with RPS6KA3 PMID:10094392; IPI with CSNK2A1 PMID:10094392; IPI with CSNK2A1 PMID:11574463; 92 more
- FCER1G: enables, IPI with LILRA4 PMID:16735691; IPI with CD300C PMID:20959446; IPI with CD300C PMID:22291008; IPI with TARM1 PMID:26311901; 3 more
- SOAT1: enables, IPI with TERF1 PMID:21044950; IPI with UBIAD1 PMID:23169578; IPI with CARNMT1 PMID:28514442; IPI with CARNMT1 PMID:33961781
- ARGLU1 (arginine and glutamate rich 1): enables, IPI with SRPK2 PMID:22365833; IPI with SRPK2 PMID:23602568; IPI with U2AF2 PMID:30698747; IPI with U2AF2 (occurs in nuclear speck) PMID:30698747; 6 more
- FAM135B: enables, IPI with ZDHHC17 PMID:24705354; IPI with DNALI1 PMID:32814053; IPI with KLF11 PMID:32814053; IPI with KIF1B PMID:32814053; 12 more
- MACF1: enables, IPI with NCOA6 PMID:11443112; IPI with GOLGA4 PMID:15265687; IPI with DISC1 PMID:17043677; IPI with CAMSAP3 PMID:27693509; 2 more
- CBX7: enables, IPI with RNF2 PMID:10369680; IPI with UniProtKB:P35226 PMID:17332741; IPI with RNF2 PMID:18927235; IPI with UniProtKB:P35226 PMID:19636380; 34 more
- FHL3 (four and a half LIM domains 3): enables, IPI with AIMP2 PMID:16189514; IPI with AIMP2 PMID:21516116; IPI with CNNM3 PMID:21516116; IPI with E2F8 PMID:25416956; 167 more
- DYNLT1: enables, IPI with DVL1 PMID:10644691; IPI with DVL2 PMID:10644691; IPI with HSPB9 PMID:15503857; IPI with UniProtKB:P07567 PMID:18647839; 29 more
- SORT1 (sortilin 1): enables, IPI with UniProtKB:P11151 PMID:10085125; IPI with LRPAP1 PMID:10085125; IPI with GGA1 PMID:11390366; IPI with NGF PMID:14985763; 34 more
- NHSL3: enables, IPI with NCK1 PMID:21988832; IPI with NCK1 PMID:33961781; IPI with NCK1 PMID:40205054
- ATP7A: enables, IPI with PDZD11 PMID:16051599; IPI with SOD3 PMID:16371425; IPI with GLRX PMID:16884690; IPI with ATOX1 PMID:21667063; 3 more
- ADAM21: enables, IPI with SGTA PMID:32296183; IPI with CNR2 PMID:32296183
- CEP104: enables, IPI with SF1 PMID:26420826; IPI with CCDC66 PMID:26638075; IPI with CSPP1 PMID:26638075; IPI with TOGARAM1 PMID:26638075; 5 more
- IL18R1: enables, IPI with IL18 PMID:25261253
- YIPF3: enables, IPI with YIPF4 PMID:16189514; IPI with KRTAP5-9 PMID:25416956; IPI with KRTAP10-8 PMID:25416956; IPI with NOTCH2NLA PMID:25416956; 16 more
- TXNDC11: enables, IPI with HTT PMID:17500595; IPI with UniProtKB:Q9WMX2-PRO_0000037551 PMID:18985028; IPI with MKRN3 PMID:32296183; IPI with KLHL38 PMID:32296183; 4 more
- MMD2: enables, IPI with SGPL1 PMID:32296183; IPI with ASGR2 PMID:32296183; IPI with CD79A PMID:32296183; IPI with FAM209A PMID:32296183; 3 more
- UQCC2: enables, IPI with UQCC1 PMID:24385928; IPI with TRAPPC2 PMID:32296183; IPI with CDKN2D PMID:32296183; IPI with SNAP25 PMID:32296183; 9 more
- MAPT: enables, IPI with TFAP2A PMID:10987820; IPI with SP1 PMID:10987820; IPI with NUP62 PMID:15953362; IPI with FYN PMID:16115884; 102 more
- GNA14 (G protein subunit alpha 14): enables, IPI with DNAL4 PMID:25416956; IPI with YWHAG PMID:32814053; IPI with SETDB1 PMID:32814053; IPI with LMO3 PMID:32814053; 1 more
- SHLD3: enables, IPI with SHLD2 PMID:29656893; IPI with MAD2L2 PMID:29656893; IPI with ASTE1 PMID:34354233
- ISYNA1: enables, IPI with POT1 PMID:21044950; IPI with TRAF4 PMID:25416956; IPI with TRAF4 PMID:25910212; IPI with CYSRT1 PMID:32296183
- KCNE2: enables, IPI with KCNQ1 PMID:11101505; IPI with KCNQ1 PMID:20533308
- SRSF9: enables, IPI with NOL3 PMID:10196175; IPI with RBMX PMID:10749975; IPI with TRA2B PMID:10749975; IPI with HABP4 PMID:19523114; 4 more
- CD22: enables, IPI with ANKRD46 PMID:32296183; IPI with NTAQ1 PMID:32296183; IPI with TMEM140 PMID:32296183; IPI with PLCG1 PMID:8627166; 4 more
- ASTE1: enables, IPI with XRCC4 PMID:25416956; IPI with RIF1 PMID:34354233; IPI with SHLD3 PMID:34354233; IPI with SHLD2 PMID:34354233; 2 more
- CORO1C: enables, IPI with RCC2 PMID:25074804; IPI with CORO1B PMID:26655834; IPI with CORO1B PMID:28514442; IPI with LRRK2 PMID:33938021; 2 more
- KANK1: enables, IPI with CTNNB1 PMID:16968744; IPI with YWHAQ PMID:18458160; IPI with YWHAG PMID:18458160; IPI with YWHAE PMID:18458160; 12 more
- TNFSF9: enables, IPI with TNFRSF9 PMID:28514442; IPI with TNFRSF9 PMID:32822567; IPI with TNFRSF9 PMID:33961781; IPI with RARRES2 PMID:33961781; 2 more
- TKT: enables, IPI with TERF1 PMID:21044950
- EXOSC10: enables, IPI with DHX36 PMID:14731398; IPI with EXOSC7 PMID:15231747; IPI with EXOSC8 PMID:15231747; IPI with MPHOSPH6 PMID:15231747; 28 more
- NXPE3: enables, IPI with CYB5R3 PMID:32296183; IPI with ERVFRD-1 PMID:32296183; IPI with FAM209A PMID:32296183; IPI with MRM1 PMID:32296183; 1 more
- CDYL: enables, IPI with UniProtKB:P68431 PMID:16415788; IPI with REST PMID:19061646; IPI with EHMT2 PMID:19061646; IPI with EHMT1 PMID:19061646; 5 more
- TMEM98: enables, IPI with SGTA PMID:32296183; IPI with GJB1 PMID:32296183; IPI with MUC1 PMID:32296183; IPI with STOM PMID:32296183; 3 more
- NIN: enables, IPI with GSK3B PMID:11004522; IPI with GSK3B PMID:12927815; IPI with GSK3B PMID:15147888; IPI with RTRAF PMID:15147888; 11 more
- IRAK2 (interleukin 1 receptor associated kinase 2): enables, IPI with TIRAP PMID:11544529; IPI with UniProtKB:P68467 PMID:18636090; IPI with IRAK4 PMID:20485341; IPI with ARAF PMID:21903422; 11 more
- DNAJC15: enables, IPI with PAM16 PMID:23263864; IPI with SIAH1 PMID:25416956; IPI with FAM9B PMID:25416956; IPI with PAM16 PMID:33961781
- HCAR1: enables, IPI with RAMP1 (occurs in plasma membrane) PMID:39083597; IPI with RAMP2 (occurs in plasma membrane) PMID:39083597
- PCDHA4: enables, IPI with SGTA PMID:25416956; IPI with UBQLN1 PMID:32296183
- SECTM1: enables, IPI with EMP3 PMID:32296183; IPI with ANKRD46 PMID:32296183
- H2AC25: enables, IPI with UBE2B PMID:20080676; IPI with HSF2BP PMID:32296183; IPI with NDUFV2 PMID:32814053
- ZNF281: enables, IPI with MYC PMID:17314511; IPI with SOX4 PMID:19147588; IPI with UniProtKB:A0A6Q8PF08 PMID:32814053; IPI with HTT PMID:32814053; 1 more
- NKAPD1: enables, IPI with SDCBP PMID:25416956; IPI with RBM39 PMID:25416956; IPI with TAF1A PMID:25416956; IPI with BEND7 PMID:25416956; 52 more
- NALCN: enables, IPI with CHRM3 PMID:19575010; IPI with MEOX2 PMID:25416956
- KRT73: enables, IPI with KRT15 PMID:25416956; IPI with KRT36 PMID:32296183; IPI with KRT16 PMID:32296183; IPI with KRT15 PMID:32296183; 1 more
- TTLL12 (tubulin tyrosine ligase like 12): enables, IPI with CBX3 PMID:23251473; IPI with IKBKE, MAVS, TBK1 PMID:28011935; IPI with DNAJB1 PMID:28514442; IPI with EEF1A1 PMID:28514442; 11 more
- OTUB2: enables, IPI with MID1 PMID:25416956; IPI with REL PMID:25416956; IPI with TP53BP2 PMID:25416956; IPI with CPSF6 PMID:25416956; 22 more
- AP1S3: enables, IPI with AAGAB PMID:25416956; IPI with AAGAB PMID:32296183; IPI with AAGAB PMID:33961781
- CDK2: enables, IPI with CCNE1 PMID:10330164; IPI with EP300 PMID:10330164; IPI with CDKN3 PMID:11463386; IPI with SPDYA PMID:11980914; 165 more
- CCL22: enables, IPI with AQP6 PMID:32296183
- NTS: enables, IPI with ACE2 PMID:10969042; IPI with ACE2 PMID:11815627; IPI with NTSR1 PMID:17620610; IPI with NTSR1 PMID:23597562; 1 more
- ASS1 (argininosuccinate synthase 1): enables, IPI with ARAF PMID:12620389; IPI with NMRAL1 PMID:17496144; IPI with PRMT7 PMID:28587924; IPI with CLOCK PMID:28985504
- CRYM: enables, IPI with TERF1 PMID:21044950; IPI with OPTN PMID:32814053
- GPRC5C: enables, IPI with RAMP1 (occurs in plasma membrane) PMID:39083597; IPI with RAMP2 (occurs in plasma membrane) PMID:39083597; IPI with RAMP3 (occurs in plasma membrane) PMID:39083597
- ANKZF1: enables, IPI with UniProtKB:Q9Q2G4 PMID:22190034
- SLC38A9: enables, IPI with LAMTOR5 PMID:25561175; IPI with LAMTOR4 PMID:25561175; IPI with RRAGB PMID:25561175; IPI with LAMTOR1 PMID:25561175; 32 more
- EHMT1: enables, IPI with WIZ PMID:16702210; IPI with CDYL PMID:19061646; IPI with MPHOSPH8 PMID:20871592; IPI with RELA PMID:21131967; 2 more
- HK1: enables, IPI with VDAC1 PMID:22304920; IPI with UniProtKB:P05480 (occurs in cytoplasm) PMID:28054552; IPI with SRC PMID:28054552; IPI with CFTR PMID:35156780; 2 more
- POLR1D: enables, IPI with POLR1C PMID:16189514; IPI with POLR1C PMID:21988832; IPI with POLR1C PMID:25416956; IPI with HTRA2 PMID:31617661; 32 more
- CORIN: enables, IPI with CLDN5 PMID:32296183; IPI with EMP1 PMID:32296183; IPI with AQP6 PMID:32296183; IPI with GPX8 PMID:32296183
- RLN3: enables, IPI with RXFP4 PMID:24802387
- BICRAL: enables, IPI with HGS PMID:32296183; IPI with SS18L1 PMID:32296183; IPI with TRIM23 PMID:32296183; IPI with ATXN1 PMID:32296183; 12 more
- MCMDC2: enables, IPI with LXN PMID:32296183
- CD99L2: enables, IPI with UBQLN1 PMID:25416956; IPI with SGTA PMID:26871637; IPI with UBQLN1 PMID:26871637; IPI with SGTA PMID:32296183; 5 more
- EIF4B: enables, IPI with TINF2 PMID:21044950; IPI with PLK1 (occurs in nucleus) PMID:21887822; IPI with CRYAA PMID:32814053; IPI with ATN1 PMID:32814053; 1 more
- NLK: enables, IPI with ATXN1 PMID:16713569; IPI with DAPK3 PMID:21454679; IPI with ZHX3 PMID:21516116; IPI with SMAD4 PMID:21988832; 15 more
- TUT1 (terminal uridylyl transferase 1, U6 snRNA-specific): enables, IPI with PIP5K1A PMID:18288197; IPI with CPSF3 PMID:18288197; IPI with CPSF1 PMID:21102410; IPI with CPSF3 PMID:21102410; 1 more
- NCBP2: enables, IPI with NCBP1 PMID:11545740; IPI with NCBP1 PMID:12374755; IPI with NCBP1 PMID:12434151; IPI with NCBP1 PMID:19668212; 31 more
- MAGEC1: enables, IPI with UniProtKB:P78358 (occurs in cytoplasm) PMID:17137291
- GCNA: enables, IPI with SUMO2 PMID:30914427
- RAD21: enables, IPI with ESPL1 PMID:12672959; IPI with CHTF18 PMID:12930902; IPI with ESPL1 PMID:15737063; IPI with UniProtKB:Q9CPY3 PMID:15837422; 63 more
- PLEKHH2: enables, IPI with LPXN PMID:25416956; IPI with LPXN PMID:28514442; IPI with PXN PMID:32296183; IPI with LPXN PMID:33961781; 21 more
- LSMEM1: enables, IPI with MAL PMID:25416956; IPI with LSMEM2 PMID:25416956; IPI with CD53 PMID:32296183; IPI with LSMEM2 PMID:32296183; 2 more
- YPEL2: enables, IPI with SH2D4A PMID:32296183; IPI with PICK1 PMID:32296183
- SFXN1: enables, IPI with DDI1 PMID:28514442; IPI with PGRMC2 PMID:32296183; IPI with SLC16A7 PMID:32296183; IPI with STOM PMID:32296183; 13 more
- CDC42BPA: enables, IPI with UniProtKB:O92972-PRO_0000278742 PMID:10644344; IPI with CDC42 (occurs in cell-cell junction; occurs in cell leading edge; occurs in cytoplasm) PMID:15194684; IPI with CDC42 (occurs in cell-cell junction; occurs in cell leading edge; occurs in cytoplasm) PMID:20936779; IPI with CDC42 (occurs in cell-cell junction; occurs in cell leading edge; occurs in cytoplasm) PMID:35271311; 1 more
- PPP1R1A: enables, IPI with PPP1R15A PMID:11564868; IPI with SPEM1 PMID:28514442; IPI with SPEM1 PMID:33961781
- ADGRA1: enables, IPI with DLG1 PMID:24550280; IPI with GRID2IP PMID:36115835; IPI with MPDZ PMID:36115835; IPI with DLG4 PMID:36115835; 18 more
- TRIM22 (tripartite motif containing 22): enables, IPI with GABARAP PMID:25127057; IPI with SQSTM1 PMID:25127057; IPI with BECN1 PMID:25127057; IPI with MAP1LC3A PMID:25127057; 2 more
- GATAD2B: enables, IPI with PRKAB2 PMID:24722188; IPI with MBD3 (occurs in nucleus) PMID:25123934; IPI with ZNF827 PMID:25150861; IPI with PRKAB2 PMID:25416956; 24 more
- NUDT22: enables, IPI with TLE5 PMID:25416956; IPI with TLE5 PMID:31515488; IPI with DNAL4 PMID:32296183; IPI with TCF4 PMID:32296183; 19 more
- CMTM4: enables, IPI with CD274 PMID:28813410; IPI with CMTM6 PMID:28813417; IPI with HSBP1L1 PMID:32296183; IPI with APOA4 PMID:32296183; 15 more
- RFT1: enables, IPI with TSPAN12 PMID:32296183; IPI with MUC1 PMID:32296183; IPI with CNR2 PMID:32296183; IPI with RNF144A PMID:32296183; 5 more
- NDUFAF5: enables, IPI with NDUFS7 PMID:27226634; IPI with NDUFAF8 PMID:27499296; IPI with NDUFAF8 PMID:28514442; IPI with NDUFAF8 PMID:33961781; 1 more
- RSPH9: enables, IPI with PNMA1 PMID:25416956; IPI with HMG20A PMID:25416956; IPI with LONP2 PMID:27173435; IPI with LONP2 PMID:28514442; 2 more
- PKHD1: enables, IPI with CAMLG PMID:16243292; IPI with PKD2 PMID:18235088; IPI with UniProtKB:P55258 PMID:20048263; IPI with PSAP PMID:20709014
- KIR2DL1: enables, IPI with HLA-C PMID:12853576; IPI with UniProtKB:Q5RIP0 PMID:18322206; IPI with PTPN6 PMID:18604210; IPI with ARRB2 PMID:18604210; 6 more
- NAA15: enables, IPI with XRCC6 PMID:12145306; IPI with XRCC5 PMID:12145306; IPI with NAA10 PMID:15496142; IPI with NAA10 (occurs in cytoplasm) PMID:15496142; 17 more
- TMEM252: enables, IPI with VAPB PMID:32296183; IPI with LBX1 PMID:32296183; IPI with SLC10A6 PMID:32296183; IPI with TMEM147 PMID:32296183
- ZNF786: enables, IPI with CYSRT1 PMID:32296183; IPI with CCNDBP1 PMID:32296183; IPI with NOTCH2NLC PMID:32296183; IPI with KRTAP10-7 PMID:32296183; 5 more
- HSP90AB1: enables, IPI with CDC37 PMID:11036079; IPI with CHUK PMID:14743216; IPI with IKBKE PMID:14743216; IPI with MAP3K14 PMID:14743216; 369 more
- SLIT1: enables, IPI with HOXA1 PMID:21653829; IPI with CYSRT1 PMID:32296183; IPI with HOXA1 PMID:32296183; IPI with KRTAP10-8 PMID:32296183; 9 more
- BCAS2: enables, IPI with PLRG1 (occurs in nucleus) PMID:20176811; IPI with CDC5L PMID:20176811; IPI with CDC5L (occurs in nucleus) PMID:20176811; IPI with PRPF19 PMID:20176811; 79 more
- RAB5C: enables, IPI with SGSM3 PMID:17562788; IPI with EEA1 (occurs in early endosome) PMID:20534488; IPI with RBSN PMID:20534488; IPI with INCA1 PMID:21750715; 8 more
- SLAIN1: enables, IPI with PSMA3 PMID:25416956; IPI with FHL3 PMID:25416956; IPI with FRS3 PMID:32296183; IPI with HSF2BP PMID:32296183; 32 more
- MAGEC3 (MAGE family member C3): enables, IPI with TCF24 PMID:32296183; IPI with MDFI PMID:32296183; IPI with DNAJB6 PMID:32814053; IPI with FLNA PMID:32814053; 6 more
- PCYT2 (phosphate cytidylyltransferase 2, ethanolamine): enables, IPI with INPPL1 PMID:28514442; IPI with PSMA1 PMID:32296183; IPI with REL PMID:32296183; IPI with INCA1 PMID:32296183; 5 more
- MAP4K2: enables, IPI with MAP3K1 PMID:11784851; IPI with POT1 PMID:21044950
- TGFB2: enables, IPI with LTBP1 (occurs in fibroblast) PMID:10930463; IPI with LTBP3 PMID:10930463; IPI with TGFBR2 PMID:11157754; IPI with UniProtKB:P12023 PMID:16227582; 7 more
- KLF15: enables, IPI with EP300 PMID:23999430; IPI with PRKAB2 PMID:24722188; IPI with ZBTB24 PMID:25416956; IPI with PRKAB2 PMID:25416956; 44 more
- TNIK: enables, IPI with NCK1 PMID:10521462; IPI with TRAF2 PMID:10521462; IPI with RAP2A PMID:15342639; IPI with NCK1 PMID:17474147; 16 more
- AZIN1: enables, IPI with OAZ3 PMID:25416956; IPI with OAZ3 PMID:28514442; IPI with OAZ3 PMID:31515488; IPI with BMAL1 PMID:32296183; 2 more
- KIAA1549: enables, IPI with CACNA1C PMID:37207277
- UQCRC2 (ubiquinol-cytochrome c reductase core protein 2): enables, IPI with CACNA1A PMID:21078624; IPI with RAB5IF PMID:31536960; IPI with SNW1 PMID:32814053; IPI with ACAP1 PMID:32814053; 22 more
- VWC2: enables, IPI with CYSRT1 PMID:32296183; IPI with SPRY1 PMID:32296183; IPI with GET3 PMID:32296183; IPI with PFKFB1 PMID:32296183; 53 more
- SLC71A2: enables, IPI with MGLL PMID:32296183; IPI with TSNARE1 PMID:32296183; IPI with UniProtKB:A5PKU2 PMID:32296183; IPI with SCD PMID:32296183; 69 more
- METTL3: enables, IPI with METTL14 PMID:24316715; IPI with METTL14 PMID:24394384; IPI with METTL14 PMID:26496610; IPI with METTL14 PMID:27281194; 5 more
- ENTREP3: enables, IPI with WWOX PMID:15064722; IPI with WWOX PMID:33961781; IPI with WWOX PMID:40205054
- SLC7A9: enables, IPI with SLC3A1 PMID:12167606; IPI with CREB3 PMID:25910212; IPI with SLC3A1 PMID:32494597
- KHK: enables, IPI with LHX9 PMID:25416956; IPI with LHX9 PMID:25910212; IPI with PRPS1 PMID:27088854; IPI with LHX2 PMID:32296183; 1 more
- ZNF282: enables, IPI with ZNF398 PMID:28514442; IPI with ZNF398 PMID:31403225; IPI with ZNF398 PMID:33961781
- PRF1: enables, IPI with GZMB (occurs in cytolytic granule) PMID:11911826; IPI with KRT31 PMID:25416956; IPI with CYSRT1 PMID:32296183; IPI with NOTCH2NLC PMID:32296183; 1 more
